STK33 (serine/threonine kinase 33)
Homo sapiens, KEA3, PhosphoNetworks.rawKSI library

Content: substrates found on protein microarrays (PhosphoNetworks)

Substrates (47):
ABI2, ACTL6B, AGFG2, AIRE, ANKS1A, ATF6, BFAR, BMX, CDK9, CDKL3, CLASRP, CLK1, CRK, CSRP3, CTTN, EIF4B, EXOSC7, EZH1, FAM110D, GPATCH2, GPBP1L1, HIRIP3, HLCS, HSPA2, KCNE3,
LIG1, MLX, MYRF, MZF1, NACC2, NEK3, NEK8, NEUROD1, NUAK1, PRKCD, RBM17, RSBN1, SRSF4, SSBP4, TBC1D10B, TERF2IP, ULK2, WDR45B, ZAP70, ZNF221, ZNF398, ZNF610
